OLIG3 human tf ARCHS4 coexpression
Homo sapiens, Enrichr library ARCHS4 TFs Coexp

Set type: genes whose expression correlates most with the named gene across public RNA-seq samples
Resource: http://amp.pharm.mssm.edu/archs4

Genes (299):
AC006011.4, AC007325.3, AC012066.1, AC023491.1, AC091492.2, AC092569.2, AC132008.1, ADAMTS7P1, ADGRL3, AL008723.1, ANKRD36BP1, AP000350.6, AP1S2, APCDD1, ARL6IP6, ATOH1, ATOH8, ATP5MF, ATP6V1G1, ATP6V1G2-DDX39B, BRD7P5, BTF3P2, C14orf132, C8orf58, CAMK1G,
CASP8AP2, CASZ1, CBLN1, CBX1, CCDC160, CCR12P, CDC25A, CDC42P6, CDH4, CELSR2, CELSR3, CENPU, CEP170P1, CH17-164J11.1, CHAF1B, CHD4, CHD7, CHRNA4, CHRNA5, CHST8, CIBAR1P1, CLEC4GP1, CLSPN, CNTNAP2, CPNE9,
CRABP1, CTA-246H3.11, CTB-102L5.4, CTC-260F20.3, CTC-471J1.10, CTD-2006C1.13, CTD-2574D22.6, CTD-3105H18.16, DACH1, DAQB-143M3.10, DDX55, DGCR5, DHFR, DIO3, DLL3, DPH5, DPY30, DRAXIN, DRD2, DTL, DTX4, DYNLT2B, EFNB2, EFS, EIF4A1P7,
ELAVL3, ENY2, EPHB1, EZH2, FBXO44, FGF9, FIGNL2, FKBPL, FNDC10, FRMD4A, FTH1P3, FTLP3, FZD10, FZD3, GABRA6, GEMIN2, GJC1, GMNN, GMPSP1, GOLGA8S, GOLGA8UP, GPR153, GS1-114I9.3, GTF3C4, HLA-DQB2,
HMGB3, HNRNPA3P7, HNRNPCP3, HNRNPD, HS6ST1, ID4, IGBP1P1, IGDCC3, IGF2BP1, IGFBPL1, IL18BP, ING2, INPP5E, INPP5F, INSM1, IPO7P2, ISCA2, KCTD9P6, KHDRBS3, KIF4B, KLHL23, KNOP1, KRABD3, LARGE1, LIFR,
LNX2, LRRC3B, LRRC42, LRRC77P, MAP6, MARCKSL1, MCM10, MDGA1, MIB1, MID1, MRPL33, MRPS21, MTCO3P13, MXD3, MYEF2, NBEAL1, NBPF25P, NDUFA6, NDUFB3, NECAB2, NEO1, NES, NETO2, NEUROD4, NEUROG1,
NHLH1, NKAIN1, NNAT, NPAS3, NR2F1, NR2F2, NUFIP1P1, OSTCP8, OTUD7A, PABIR3, PASK, PCDHA3, PCDHB12, PCDHB3, PCLAF, PCMTD1P2, PCNA, PDIA3P1, PET100, PGBD5, PHB1P10, PHF21B, PIMREG, PLEKHG5, POLR2D,
POU3F1, POU3F2, POU3F4, PRDX2P1, PRSS42P, PSIP1, PWWP2A, RAC1P5, RAD51D, RBMX2, RBX1, RCOR2, RFX4, RHBDL3, RND2, ROBO3, RP1-152L7.8, RP1-313L4.4, RP11-119H12.3, RP11-1212A22.4, RP11-134F2.7, RP11-175E9.2, RP11-225N10.3, RP11-249L21.4, RP11-280O24.3,
RP11-288H12.3, RP11-312J18.5, RP11-367E12.4, RP11-397E7.2, RP11-397G5.2, RP11-465N4.2, RP11-467H10.1, RP11-524C21.1, RP11-532L16.1, RP11-576C12.1, RP11-624D20.1, RP11-691N7.6, RP11-722G7.1, RP11-8H2.1, RP1L1, RP3-412A9.12, RP4-613B23.5, RP5-1052I5.2, RP5-877J2.1, RPA3, RPAIN, RPL12P17, RPL21, RPL21P32, RPL29P2,
RPL31, RPL37A, RPL41, RPL7P7, RPS27, RPS28, RTN4RL2, S1PR3, SAP30, SDK1, SDK2, SEC63P1, SEMA6A, SH2D7, SIK2, SINHCAFP1, SINHCAFP2, SIPA1L2, SLC16A2, SMAD6, SMCO3, SNRPCP6, SNRPEP4, SOX1, SOX2,
SPATS2, SRP68P3, SRRM1, SSBP3, STRADA, SUMO2P4, SYS1-DBNDD2, TAF13, TAGLN3, TAS2R10, TBC1D3P2, TCEAL9, TIGD3, TMA7, TMEM121B, TMEM132C, TMEM177, TMEM255A, TMEM258, TMEM97, TMSB15A, TMSB15B, TPBG, TRHR, TXNP4,
TYMS, UBE2T, UBL5, UBTD2, UNG, VANGL2, VEZF1, VSX1, WBP11P1, WNT2B, WRN, WWP1P1, XKR7, XKR9, XXBAC-BCX105D18.9, XXYLT1, ZBED4, ZC3H8, ZCRB1, ZIC1, ZIC2, ZIC3, ZNF423, ZNRF3
